Cancer stem cell, Brain, Glioblastoma
Mus musculus, CellMarker 2.0

Papers: Interaction of Discoidin Domain Receptor 1 with a 14-3-3-Beclin-1-Akt1 Complex Modulates Glioblastoma Therapy Sensitivity. Cell reports 2019 (PMID 30917320)
Tissue: Brain
Condition: Glioblastoma

Marker genes (3):
- Sox2 (SRY (sex determining region Y)-box 2): experiment (PMID 30917320)
- Nestin: experiment (PMID 30917320)
- Mushashi: experiment (PMID 30917320)
